Organism: Homo sapiens
Source: Harmonizome dataset InterPro Predicted Protein Domain Annotations
Set type: protein domain
Association: protein-protein domain associations by sequence similarity to domain signatures
Measurement: association by computational motif search

Genes (17):
ASH1L, CRIPAK, EHMT2, KMT2A, KMT2B, KMT2C, KMT2D, NSD1, NSD2, NSD3, SETD1A, SETD1B, SETD2, SETDB1, SETMAR, SUV39H1, SUV39H2

Gene set: Post-SET domain
Link: https://www.ebi.ac.uk/interpro/entry/IPR003616
